PMC4273554-TSWJ2014-186508.pdf-8-KLF4 KLF4
Homo sapiens, Enrichr library Rummagene transcription factors

Study: PMC4273554
Set type: gene sets mined from supplementary tables of open-access papers
Resource: https://rummagene.com/

Genes (42):
PCNA, RUNX1, NANOG, NANOGP8, ZFPM2, SIX2, NFATC1, WT1, NEUROD1, STAT3, STAT1, PAX1, PITX2, POU4F2, MSX2, PITX3, POU5F1, LIN28B, OLIG2, LMX1B, PAX5, VDR, SMAD2, NR2F2, NANOGP1,
NOTCH2, SP1, POU4F1, PPARG, POU5F1B, WRN, NKX2-2, ZIC1, PAX9, TLX3, TBX5, RB1, SOX2, SOX6, SOX9, PAX6, TERT
